GO term: S-adenosyl-L-methionine binding
Species: Drosophila melanogaster
Database: Gene Ontology annotations
Description: Binding to S-adenosyl-L-methionine.
Identifier: GO:1904047
Parent terms: is a cation binding; is a sulfur compound binding
Aspect: molecular function
Evidence codes: IBA biological aspect of ancestor; IEA electronic annotation; ISS sequence or structural similarity

Genes annotated directly (5):
- Trm7-32 (tRNA methyltransferase 7-32): enables, ISS
- CG4338 (uncharacterized protein): enables, IEA
- Gnmt (Glycine N-methyltransferase): enables, IBA
- CG12128 (uncharacterized protein): enables, ISS
- Trm7-34 (tRNA methyltransferase 7-34): enables, ISS
